Organism: Homo sapiens
Source: Gene Ontology annotations
Aspect: biological process
Evidence codes: IBA biological aspect of ancestor; IC inferred by curator; IDA direct assay; IEA electronic annotation; IGI genetic interaction; IMP mutant phenotype; ISS sequence or structural similarity; TAS traceable author statement

Genes annotated directly (30):
- TM2D3 (TM2 domain containing 3): involved in, IDA (has regulation target NOTCH1) PMID:38016980; ISS; IBA
- ITGB1BP1 (integrin subunit beta 1 binding protein 1): involved in, IDA PMID:20616313
- TGFB2 (transforming growth factor beta 2): involved in, IDA PMID:25217442
- RMP64 (ribonuclease MRP subunit p64): involved in, ISS; IBA
- AAK1 (AP2 associated kinase 1): involved in, IDA PMID:21464124
- TSPAN5 (tetraspanin 5): involved in, IMP (has input ADAM10) PMID:23091066
- TSPAN14 (tetraspanin 14): involved in, IMP (has input ADAM10) PMID:23091066
- EPN2 (epsin 2): involved in, IMP (occurs in endothelial cell of umbilical vein) PMID:28717225
- WNT1 (Wnt family member 1): involved in, IDA PMID:16501043
- GATA5 (GATA binding protein 5): involved in, ISS (part of heart induction); IEA
- NOTCH2NLA (notch 2 N-terminal like A): involved in, IDA PMID:29856954; IEA
- MIR126 (microRNA 126): involved in, ISS (occurs in blood vessel endothelial cell)
- DLL1 (delta like canonical Notch ligand 1): involved in, ISS
- SRC (SRC proto-oncogene, non-receptor tyrosine kinase): involved in, IDA PMID:25731159; IEA
- NOD2 (nucleotide binding oligomerization domain containing 2): involved in, ISS
- MIR212 (microRNA 212): involved in, IDA (part of transforming growth factor beta receptor signaling pathway; occurs in blood vessel endothelial cell) PMID:25217442
- PRKCI (protein kinase C iota): involved in, TAS
- NOTCH2NLB (notch 2 N-terminal like B): involved in, IDA PMID:29856954; IDA PMID:29856955; IEA
- CCN3 (cellular communication network factor 3): involved in, IDA PMID:12050162; IDA PMID:20139355
- PDCD10 (programmed cell death 10): involved in, IMP (occurs in endothelial cell of umbilical vein) PMID:23388056
- IL6ST (interleukin 6 cytokine family signal transducer): involved in, IDA PMID:25731159; IEA
- NOS3 (nitric oxide synthase 3): involved in, IC PMID:23583836
- ROBO1 (roundabout guidance receptor 1): involved in, ISS (occurs in outflow tract; part of heart induction)
- ROBO2 (roundabout guidance receptor 2): involved in, ISS (occurs in outflow tract; part of heart induction)
- MESP1 (mesoderm posterior bHLH transcription factor 1): involved in, ISS (part of heart induction; part of secondary heart field specification; part of positive regulation of striated muscle cell differentiation; part of cardiac cell fate determination); IEA
- NOTCH2NLC (notch 2 N-terminal like C): involved in, IDA PMID:29856954; IEA
- STAT3 (signal transducer and activator of transcription 3): involved in, ISS
- GDF2 (growth differentiation factor 2): acts upstream of, IDA (occurs in colon epithelial cell) PMID:32561494
- ACVRL1 (activin A receptor like type 1): acts upstream of, IGI with GDF2 (occurs in colon epithelial cell) PMID:32561494
- TP63 (tumor protein p63): involved in, IDA PMID:11641404

Genes annotated directly: involved in, IEA (5):
HES1 HES5 KIT YAP1 RHBDF2

Genes annotated directly: involved in, ISS; IEA (4):
DLL4 JAG1 JAG2 ZMIZ1

Genes annotated directly: involved in, IBA (6):
- MRPL4 (mitochondrial ribosomal protein L4)
- BMP2K (BMP2 inducible kinase)
- TM2D2 (TM2 domain containing 2)
- TM2D1 (TM2 domain containing 1)
- POGLUT1 (protein O-glucosyltransferase 1)
- ENHO (energy homeostasis associated)

GO term: positive regulation of Notch signaling pathway
Any process that activates or increases the frequency, rate or extent of the Notch signaling pathway.
Identifier: GO:0045747
Synonyms: positive regulation of N signaling pathway; positive regulation of N signalling pathway; positive regulation of Notch signalling pathway; up regulation of Notch signaling pathway; up-regulation of Notch signaling pathway; upregulation of Notch signaling pathway
Parent terms: is a regulation of Notch signaling pathway; is a positive regulation of signal transduction
Regulates: positively regulates Notch signaling pathway
